Organism: Homo sapiens
Source: Enrichr library DepMap WG CRISPR Screens Broad CellLines 2019
Set type: genes whose CRISPR knockout reduces the fitness of a cancer cell line
Resource: https://depmap.org/

Genes (351):
AAAS, ABCB10, ABCG1, ABHD17A, ABT1, ACD, ACTR3, ADAT3, ADNP, ADSS2, AHCYL1, AKIRIN1, ANKRD11, APC, API5, ARHGAP23, ARHGEF7, ARMC6, ARPC2, ASF1B, ASH2L, ASPM, ATIC, ATN1, ATP6V0D1,
ATXN7L3, BET1, BIRC6, BRD8, BTF3, C19orf67, C6orf15, CAB39, CAD, CAMLG, CAPRIN1, CCDC107, CCDC12, CCDC137, CCNC, CCP110, CD2BP2, CDC25B, CDCA3, CDRT15P3, CEACAM6, CENPP, CEP152, CEP55, CEPT1,
CIAO2A, CIT, CKAP2L, CLK2, CMIP, CNOT10, COA5, COG7, COMMD8, COXFA4, CPAMD8, CPAP, CS, CSDE1, CTC1, CTU1, CYB5R4, CYFIP1, DAXX, DCPS, DDX19B, DDX39B, DHX29, DLST, DMRTA2,
DNAJA1, DNMT1, DOLPP1, DPH1, DPH2, DPH5, DPPA2, DPPA5, DPY30, DROSHA, E2F1, ECT2L, EDF1, EFR3A, EIF4E2, EIPR1, EMC2, EMX1, ENSA, EPC2, ERBB2, ERBB3, ESPN, EXOC2, EXT1,
EXT2, FABP5, FAM120A2P, FAM219A, FAM229A, FBXO28, FCGR1BP, FIGNL1, FIRRM, FIS1, FLII, FNDC10, FOXM1, FPGS, FSAF1, GART, GFPT1, GIGYF2, GNPNAT1, GOLGA8N, GPAT2, GRHL2, GTF2F1, GTF3C3, H2AC18,
H2BC10, H2BC15, H2BC18, H2BC3, H4C12, HBS1L, HCRTR1, HDAC7, HS6ST1, HSPA1A, ICMT, IDH3A, IGF1R, ILK, INO80B, INTS12, IPO5, IPPK, IRF2, IRX3, ITGA4, JUNB, KIF22, KIF2C, KLHDC8A,
KMT2D, KPNA6, KRAS, LAMTOR1, LCMT2, LIAS, LIMS1, LIN54, LSM10, LST1, MAEA, MAP1LC3B, MAP2K7, MARCHF5, MARCHF9, MAST3, MATR3, MBD3L2, MED23, MED24, MEX3A, MGAT1, MICALL1, MINDY2, MOK,
MPHOSPH8, MRPL23, MRPL37, MRPL44, MT2A, MTCH2, MTHFD1, MUS81, NAA40, NAGLU, NBPF15, NDUFB7, NDUFS3, NEMF, NFATC2IP, NFYA, NGDN, NPIPB5, NRDC, NSD1, NSMCE4A, NUFIP1, NUP37, OR8A1, OST4,
OTX1, OVCA2, OXA1L, PABIR1, PAICS, PARVA, PCNT, PCNX3, PDCD6IP, PEF1, PEX6, PFAS, PGLS, PGM3, PIGH, PIK3CA, PMM2, PNISR, POC1A, PPCDC, PPP1R14B, PRAMEF5, PRCC, PRP4K, PRPF39,
PSME2, PSPC1, PTDSS1, PTMA, PTP4A2, PXN, RAB10, RAB7A, RANBP1, RANBP3, RAPGEFL1, RBIS, RBM33, RBSN, REEP1, REXO2, RFFL, RFK, RFWD3, RHOA, RNF103, RNH1, RPIA, RPL26L1, RPS10,
RPUSD3, RRAGA, RRAGC, RSU1, SAP130, SEPHS1, SLBP, SLC25A28, SLC35B2, SLC39A10, SLC3A2, SLC4A5, SLC4A7, SLX9, SNRPA, SNRPB2, SP1, SPAG5, SPG21, SPICE1, SPTSSA, SSB, ST20, STN1, STT3B,
STX4, STXBP1, SYNCRIP, SYT15, TADA1, TADA2B, TAF12, TAF13, TAF5L, TAF6L, TBC1D5, TBL1XR1, TBP, TEAD4, TEKT2, TEPSIN, TFAP4, TM2D1, TM2D2, TM2D3, TM7SF2, TMED10, TMEM165, TMEM208, TMEM82,
TMEM97, TNPO1, TNS3, TP63, TRIM28, TRIM37, TRIM49C, TRIT1, TRMT61A, TRNAU1AP, TRNP1, TSC22D2, TSR3, TSSK4, TUBB4B, TUBD1, TUSC2, TWF1, UAP1, UCHL5, UGP2, UMPS, USE1, USP17L5, UXS1,
VCPIP1, VPS16, VPS36, VPS45, VPS4A, VPS4B, VPS52, VPS54, VPS72, VTA1, WASHC3, WASHC5, WBP1L, WBP4, WDR59, WDR83, WDR83OS, WHAMM, XPOT, ZBTB7A, ZC3H13, ZNF133, ZNF506, ZNF593, ZNF622,
ZNF714

Gene list: PK-1
